Gene set: VIP+ EXPH5+ Layer 1-2 GABAergic Neuron CL0000617
Species: Homo sapiens
Database: Enrichr library Azimuth Cell Types 2021
Set type: marker genes of a cell type
Resource: https://azimuth.hubmapconsortium.org/

Genes (10):
ABTB3 ASIC2 ASIC4 EXPH5 FLT1 LINGO2 SHISA8 SLC22A3 TAFA2 VIP
